Organism: Candida albicans SC5314
Source: Gene Ontology annotations
Aspect: biological process
Evidence codes: IBA biological aspect of ancestor; IEA electronic annotation

Genes annotated directly (2):
- DNF2: acts upstream of or within, IEA
- CAALFM_CR04280CA: involved in, IBA

GO term: glycolipid translocation
The translocation, or flipping, of glycolipid molecules from one monolayer of a membrane bilayer to the opposite monolayer.
Identifier: GO:0034203
Parent terms: is a lipid translocation; is a glycolipid transport
